Structure: MSpppapp
Species: Caenorhabditis elegans
Database: WormBase anatomy annotations
Description: Embryonic cell of pedigree MSpppapp.
Identifier: WBbt:0006667
Parent terms: is a body wall muscle cell from MS lineage; is a embryonic cell; is a VMR

Genes expressed here (3):
- egl-18 (Putative transcription factor egl-18): WBPaper00004833
- elt-6 (Transcription factor elt-6): WBPaper00004833
- hlh-1 (Myoblast determination protein 1 homolog): WBPaper00001358 | enriched, WBPaper00061340

Genes expressed here: enriched, WBPaper00061340 (299):
tmd-2, cpn-3, C16B8.4, T13C2.3, nrf-5, ttr-36, F09B9.4, ZK822.1, unc-27, strl-1, spp-10, zig-7, dlc-1, mig-17, Y55B1BR.6, lev-11, B0310.1, Y73F8A.26, gsnl-1, F36F2.1, K02D3.1, F42H10.3, C33D9.8, twk-31, gpd-2,
C05D11.5, F44E5.3, pxn-2, F37H8.5, gstk-2, K11D9.3, gta-1, M03D4.4, mlc-3, C48B6.9, cey-1, acs-17, zoo-1, C08F1.11, F13G3.12, K08C7.7, F53A3.1, T22C1.6, C49A1.10, unc-97, emb-9, sup-9, asd-2, dim-1, gst-22,
F13G3.10, C48E7.6, F10A3.11, F47B10.8, set-30, C27B7.7, acr-15, alh-12, D2007.1, unc-98, F31E3.2, best-23, spv-1, fkb-5, F08F3.10, C07E3.9, K08E7.8, F43B10.1, K08C7.6, F21D9.4, ikb-1, zig-10, tmc-2, E04F6.9, gly-4,
K07E8.6, tag-278, fbxc-27, let-2, R151.1, zmp-1, pck-2, pfn-3, R03E9.2, F53F10.1, C46G7.2, pat-3, exc-15, osg-1, mig-18, R04B5.6, csq-1, nas-28, lev-9, unc-44, F21H7.3, C29F5.1, myo-3, calu-1, W08A12.2,
hsp-12.2, srp-1, lect-2, F53G2.1, CD4.1, alh-8, T09B4.8, clh-1, K02B7.3, T02D1.8, R06A10.4, T13H5.1, unc-95, clhm-1, ldh-1, Y82E9BR.6, ttn-1, nssp-85, Y57G11C.40, bgal-1, F48F5.6, ZK1058.9, Y71F9AR.2, lpr-2, mxt-1,
lin-39, ZC247.2, F40F8.5, act-4, cpna-1, Y9C2UA.1, sgn-1, atf-4, pat-9, W06A7.2, ceeh-2, F19C7.8, spp-15, W03G11.3, tln-1, F44B9.2, W04H10.5, mtcu-2, anmt-3, igcm-2, upb-1, F41B4.1, picc-1, F15B10.3, unc-87,
let-268, clik-1, F20D6.10, ost-1, rplp-1, tag-18, act-3, T22H2.4, unc-68, T05G5.1, Y60A3A.21, set-18, ceh-13, ttr-16, D2045.9, T05A7.13, mdh-1, C05D9.3, nhl-1, ces-2, mai-1, F13H10.5, E04F6.10, W05F2.4, mlp-1,
tnt-3, cpl-1, C02D5.2, F07H5.13, pat-10, R05D7.1, fbxb-48, cor-1, aqp-2, Y47H10A.4, Y56A3A.7, pcp-5, phy-2, ZC374.2, K09A9.6, C27B7.9, syg-2, F54D11.3, ncs-4, epi-1, F21C10.7, C12D8.21, T05A7.1, sgca-1, Y73B3A.1,
pqn-24, T21B6.3, mtcl-1, nas-39, unc-82, pat-2, sri-11, nid-1, T05A7.11, lec-5, sup-12, fkb-4, stn-2, rrc-1, C32E12.4, tni-1, pck-1, icl-1, D2092.4, cwn-2, unc-96, rsu-1, agxt-1, unc-89, sfxn-5,
cest-16, test-1, pvf-1, unc-45, EGAP4.1, exc-5, cpna-2, T12D8.9, lbp-2, ric-7, mlc-2, syg-1, D1086.12, mup-2, unc-54, dys-1, DH11.2, txt-14, cri-2, heh-1, gpd-3, spi-4, unc-15, tsp-15, ptr-12,
D2063.1, gana-1, glb-8, hsp-12.1, unc-120, Y69E1A.5, sgcb-1, T05C12.15, ins-6, tns-1, pccb-1, pcyt-2.2, endu-1, cah-5, E01G4.3, fbxc-24, dhp-2, M04G7.2, T10G3.1, T03G6.3, clec-233, ketn-1, F46C5.6, pqn-42, rpl-7A,
tag-196, twk-18, unc-62, hpo-28, F19C7.3, gldi-9, twk-8, Y45F10B.13, mlc-1, math-4, kvs-5, fbxb-59, pqn-48, M03B6.5, B0379.1, F13D12.5, ttr-35, Y71H2B.4, deb-1, lec-2, C51E3.9, gei-15, Y37D8A.2, dhs-29
